GO term: guanine transmembrane transport
Species: Mus musculus
Database: Gene Ontology annotations
Description: The process in which guanine is transported across a membrane.
Identifier: GO:1903716
Parent terms: is a guanine transport; is a purine nucleobase transmembrane transport
Aspect: biological process
Evidence codes: IEA electronic annotation; ISO sequence orthology; ISS sequence or structural similarity

Genes annotated directly (4):
- Slc29a2 (solute carrier family 29 (nucleoside transporters), member 2): involved in, ISS; IEA; ISO
- Slc29a3 (solute carrier family 29 (nucleoside transporters), member 3): involved in, ISS; IEA; ISO
- Slc29a1 (solute carrier family 29 (nucleoside transporters), member 1): involved in, IEA; ISO
- Slc43a3 (solute carrier family 43, member 3): involved in, IEA
